Organism: Mus musculus
Source: DIANA-TarBase v9

Targets supported by HITS-CLIP (284):
Tgfbi, Galnt6, Cebpg, Psmc5, Fastk, Tmco1, Ier5, Lnx2, Vps35, Kpna3, Crybg3, Ptbp3, Tram1, Mgat4a, Phip, Tspyl4, Foxj3, Ifih1, Fam20b, Tagln2, Tet2, Hcfc1, U2surp, Bicd2, Zfand3,
Ddx17, Rnf114, Gm49378, Rab2a, Mylip, Atp13a3, Crkl, Rprd2, Prex1, Zmym4, Ilrun, Zfp292, Zeb1, Tgoln1, Pla2g4e, Zfp518a, Tnfaip3, Hexa, Acat1, Bcor, Sp3, Ube3a, Fem1c, Rapgef2, Ccnt2,
Fbxo9, Dennd4c, Aig1, Umps, Frmd5, Msn, Plagl2, Crim1, Virma, Mdn1, Alcam, Mrpl44, Pik3ap1, Rbm25, Stom, Gosr2, Kmt2d, Cd274, Zfp609, Map3k5, Herc1, Ecpas, Slc7a8, Fnbp1, Lrp1,
Fyco1, Itgav, Slc2a6, Nufip2, Mnt, Trmt13, Strn3, Tnpo3, Larp1, Ndrg1, Ppp1r9b, Zfp512b, Ago1, Rbmx, Pwwp2b, Atr, Abra, Fgd4, Zeb2, Itga1, Gabarapl1, Cnot1, Foxk2, Brd4, Rlim,
Mafk, Pstpip2, Rapgef6, H2bc8, Nfib, Ufl1, Jade1, Pepd, Fndc3a, Bmpr1a, Mef2d, Elk4, Med21, Arid4b, Trappc8, Slc5a3, Dnase1l1, Gm49368, Trim65, Zfp36l2, Ipo4, Tgfbr1, Nol11, Tmpo, Stab1,
Rasa4, Coro2a, Eif4g1, Anxa7, Zbed6, Matr3, Samtor, H13, Casd1, Pygm, Acbd3, Synj1, Rora, Phaf1, Tex10, Pak2, Tnrc6b, Utrn, Ylpm1, Hells, Tbc1d1, Spen, Ttn, Klf10, Bcorl1,
Cd48, Plin4, Flnc, Ppp1r15b, Clasp1, Sppl2a, Gtf2a1, Rbms1, Nae1, Rapgefl1, Eif4g2, Mgat5, Eef2, Spred1, Polr3c, Dot1l, Mbnl1, Hs3st5, Sap130, Igf1, Lrch3, Ndufaf4, Stam, Aip, Usp7,
Afap1, Ddi2, Cdip1, Arid2, Slc41a2, Hspd1, Cdh13, Mark2, Nfatc3, Setd5, Extl3, Dop1a, Adar, Noct, Shroom3, Afdn, Bach2, Ago3, Prpf4b, Mmp15, Hspa9, Tgif1, Elf1, Ndst2, Pold3,
Lamb2, Adss2, Ap1g1, Zc3h12a, Nlrp10, Zfp706, Slc27a4, Tigar, Chd8, Ms4a6d, Sbno1, Plekhm2, Epas1, Brwd1, Rpa1, Chd7, Smtn, Qki, Vezf1, Pip4k2a, Cct5, Wipf3, Herc2, Ampd3, Tpm3,
2510009E07Rik, Neurl4, Casp8ap2, Pnisr, Top3a, Camta1, Nt5c1a, Crk, Epc1, Nfxl1, Tbpl1, Snd1, Eif4e3, Tmcc1, Tnks2, Sptbn1, Ssh2, Prrc2c, Gak, Kat6a, Prkcb, Golph3, Gna12, Lnpep, Ddx23,
Stk4, Inpp5k, Vmp1, Nptn, Ppp3ca, Birc6, Mef2a, Clcn3, Eif4ebp2, Rps6ka2, Cox15, Ilk, Srsf1, Fndc5, Vps13d, Fnbp1l, Gata6, Ryr2, Ier2, Ninj1, Crebrf, Ube2k, Fli1, Map4k3, Rabgap1l,
Rtn3, Ccnt1, Scaf1, Cmtr1, Pisd, Safb, Bag4, Sh2b3, Atf6

Targets supported by Western Blot (1):
Birc5

Targets supported by Western Blot, qPCR (1):
- Bmp7 (bone morphogenetic protein 7)

Targets supported by qPCR (5):
- Bglap3 (bone gamma-carboxyglutamate protein 3)
- Bmp2 (bone morphogenetic protein 2)
- Col1a1 (collagen, type I, alpha 1)
- Runx2 (runt related transcription factor 2)
- Sp7 (Sp7 transcription factor 7)

microRNA: mmu-miR-542-3p
